Organism: Rattus norvegicus
Source: Alliance of Genome Resources disease annotations
Evidence codes: IEA electronic annotation

Associated genes (1):
- Sox9 (SRY-box transcription factor 9): implicated via orthology, IEA based on SOX9 (Hsa), Sox9 (Mmu), sox9a (Dre)

Disease: campomelic dysplasia
An osteochondrodysplasia that has material basis in heterozygous mutation in the SOX9 gene on chromosome 17q24 and that is characterized by congenital shortness and bowing of long tubular bones, especially in the lower extremities, as well as by hypoplastic scapulae, narrow iliac wings, and nonmineralized thoracic pedicles.
Identifier: DOID:0050463
Synonyms: campomelic dwarfism; campomelic dysplasias; campomelic syndrome; campomelic syndromes; camptomelic dysplasia; CMD1
Parent terms: is a autosomal dominant disease; is a osteochondrodysplasia; is a Musculoskeletal Abnormalities
